L-malate dehydrogenase activity (GO:0030060)
Mus musculus, miEAA, GO Annotations indirect mature

microRNAs (2):
- mmu-miR-24-3p
- mmu-miR-743a-3p
